Organism: Drosophila melanogaster
Source: Gene Ontology annotations
Aspect: biological process
Evidence codes: IBA biological aspect of ancestor; IDA direct assay; IMP mutant phenotype

Genes annotated directly (2):
- Adar (Adenosine deaminase acting on RNA): involved in, IDA PMID:10917596; IMP PMID:10966106; IDA PMID:21622951; IMP PMID:22658416; 2 more
- Adat1 (Adenosine deaminase, tRNA-specific 1): involved in, IBA

Further genes annotated to more specific terms (1):
- CG5292 (uncharacterized protein)

GO term: adenosine to inosine editing
The conversion of an adenosine residue to inosine in an RNA molecule by deamination.
Identifier: GO:0006382
Parent terms: is a base conversion or substitution editing
Child terms with annotated genes: tRNA wobble adenosine to inosine editing (1)
